# SP3

Organism: Homo sapiens
Source: miEAA, NPInter precursor

microRNAs (4):
- hsa-mir-1260b
- hsa-mir-137
- hsa-mir-191
- hsa-mir-194-2
